AMD1 (Homo sapiens): relations recorded in MSigDB transcription factor motif sets

AMD1 has its expression controlled by E2F1; E4F1; ETS1; ETS2; ETV7; FOXM1; FOXN1; GABPA; GABPB2; GATA4; HOXA4; LMO2; MEF2A; MYC; NR1H3; NR6A1; PAX2; POU2F1; RUNX1; RUNX2; RXRB; STAT5A; STAT6; TCF3; TEF.
AMD1 has its expression controlled by VSX1; ZBTB18.